Organism: Homo sapiens
Source: Enrichr library BioPlex 2017
Set type: proteins that physically interact with the named protein or belong to its complex
Resource: http://bioplex.hms.harvard.edu/

Genes (32):
- AGTRAP (angiotensin II receptor associated protein)
- ATP11C (ATPase phospholipid transporting 11C (ATP11C blood group))
- BCS1L (BCS1 ubiquinol-cytochrome c reductase complex chaperone)
- BLOC1S3 (biogenesis of lysosomal organelles complex 1 subunit 3)
- BSPRY (B-box and SPRY domain containing)
- CACNG5 (calcium voltage-gated channel auxiliary subunit gamma 5)
- CDHR5 (cadherin related family member 5)
- CLCN7 (Cl-/H+ antiporter 7)
- CNNM4 (cyclin and CBS domain divalent metal cation transport mediator 4)
- EPHA7 (EPH receptor A7)
- F11R (F11 receptor)
- FAM131B (family with sequence similarity 131 member B)
- FBRS (fibrosin)
- FLRT3 (fibronectin leucine rich transmembrane protein 3)
- GMCL1 (germ cell-less 1, spermatogenesis associated)
- GRPR (gastrin releasing peptide receptor)
- IGSF8 (immunoglobulin superfamily member 8)
- MANSC1 (MANSC domain containing 1)
- MINDY2 (MINDY lysine 48 deubiquitinase 2)
- OPCML (opioid binding protein/cell adhesion molecule like)
- PCDHGA5 (protocadherin gamma subfamily A, 5)
- PI4K2A (phosphatidylinositol 4-kinase type 2 alpha)
- PTP4A1 (protein tyrosine phosphatase 4A1)
- SELE (selectin E)
- SLC39A12 (solute carrier family 39 member 12)
- SLC9A6 (solute carrier family 9 member A6)
- STAT3 (signal transducer and activator of transcription 3)
- STEAP3 (STEAP3 metalloreductase)
- TMEM192 (transmembrane protein 192)
- TMEM230 (transmembrane protein 230)
- VAMP4 (vesicle associated membrane protein 4)
- ZDHHC20 (zDHHC palmitoyltransferase 20)

Gene set: MBLAC2
